# Pyk2/Ptk2b

Organism: Mus musculus
Source: PTMsigDB
Category: kinase substrate sites curated by PhosphoSitePlus

Substrates and sites (5):
- Asap1 (ArfGAP with SH3 domain, ankyrin repeat and PH domain1): Y308
- Ikbkb (inhibitor of kappaB kinase beta): Y188; Y199
- Ptk2b (PTK2 protein tyrosine kinase 2 beta): Y402
- Pxn (paxillin): Y31
- Tbk1 (TANK-binding kinase 1): Y179
